Organism: Dictyostelium discoideum
Source: Gene Ontology annotations
Aspect: cellular component
Evidence codes: IBA biological aspect of ancestor

Genes annotated directly (1):
- DDB_G0278643 (hypothetical protein): part of, IBA

GO term: TRAPPI protein complex
A complex that tethers COPII vesicles at ER-Golgi intermediate compartment. Its role in this part of the vesicular transport may start at the ER exit sites. Binds to a component of the COPII coat. In yeast it includes the following subunits: Bet3 (as homodimer), Bet5, Trs20, Trs23, Trs31, Trs33 which are regarded as the core subunits of all TRAPP complexes in yeast.
Identifier: GO:1990070
Synonyms: TRAPP core complex
Parent terms: is a TRAPP complex; part of endoplasmic reticulum-Golgi intermediate compartment
